Organism: Homo sapiens
Source: Gene Ontology annotations
Aspect: biological process
Evidence codes: IEA electronic annotation; NAS non-traceable author statement

Genes annotated directly (2):
- GAL3ST3 (galactose-3-O-sulfotransferase 3): involved in, NAS PMID:11323440
- FUOM (fucose mutarotase): involved in, IEA

Further genes annotated to more specific terms (138):
- ADCY10 (adenylate cyclase 10)
- ADIPOQ (adiponectin, C1Q and collagen domain containing)
- ADPGK (ADP dependent glucokinase)
- AKR1B1 (aldo-keto reductase family 1 member B)
- ALDOA (aldolase, fructose-bisphosphate A)
- ALDOB (aldolase, fructose-bisphosphate B)
- ALDOC (aldolase, fructose-bisphosphate C)
- APOD (apolipoprotein D)
- ATF4 (activating transcription factor 4)
- BRAT1 (BRCA1 associated ATM activator 1)
- BRS3 (bombesin receptor subtype 3)
- CARTPT (CART prepropeptide)
- CHST1 (carbohydrate sulfotransferase 1)
- CHST15 (carbohydrate sulfotransferase 15)
- CLSTN3 (calsyntenin 3)
- CPT1A (carnitine palmitoyltransferase 1A)
- CRTC2 (CREB regulated transcription coactivator 2)
- CRY1 (cryptochrome circadian regulator 1)
- DCXR (dicarbonyl and L-xylulose reductase)
- DHDH (dihydrodiol dehydrogenase)
- ENO1 (enolase 1)
- ENO2 (enolase 2)
- ENO3 (enolase 3)
- FBN1 (fibrillin 1)
- FBN2 (fibrillin 2)
- FBN3 (fibrillin 3)
- FBP1 (fructose-bisphosphatase 1)
- FBP2 (fructose-bisphosphatase 2)
- FGGY (FGGY carbohydrate kinase domain containing)
- FOXK1 (forkhead box K1)
- FOXK2 (forkhead box K2)
- FPGT (fucose-1-phosphate guanylyltransferase)
- FUCA1 (alpha-L-fucosidase 1)
- FUCA2 (alpha-L-fucosidase 2)
- FUT1 (fucosyltransferase 1 (H blood group))
- FUT2 (fucosyltransferase 2 (H blood group))
- FUT4 (fucosyltransferase 4)
- FUT5 (fucosyltransferase 5)
- FUT6 (fucosyltransferase 6)
- FUT7 (fucosyltransferase 7)
- FUT8 (fucosyltransferase 8)
- FUT9 (fucosyltransferase 9)
- G6PC1 (glucose-6-phosphatase catalytic subunit 1)
- G6PC2 (glucose-6-phosphatase catalytic subunit 2)
- G6PC3 (glucose-6-phosphatase catalytic subunit 3)
- G6PD (glucose-6-phosphate dehydrogenase)
- GAA (alpha glucosidase)
- GALE (UDP-galactose-4-epimerase)
- GALK1 (galactokinase 1)
- GALK2 (galactokinase 2)
- GALM (galactose mutarotase)
- GALT (galactose-1-phosphate uridylyltransferase)
- GAPDH (glyceraldehyde-3-phosphate dehydrogenase)
- GAPDHS (glyceraldehyde-3-phosphate dehydrogenase, spermatogenic)
- GCK (glucokinase)
- GDPGP1 (GDP-D-glucose phosphorylase 1)
- GHRL (ghrelin and obestatin prepropeptide)
- GLB1 (galactosidase beta 1)
- GLB1L (galactosidase beta 1 like)
- GLB1L2 (galactosidase beta 1 like 2)
- GLB1L3 (galactosidase beta 1 like 3)
- GLYCTK (glycerate kinase)
- GOT1 (glutamic-oxaloacetic transaminase 1)
- GPI (glucose-6-phosphate isomerase)
- GSTO1 (glutathione S-transferase omega 1)
- GSTO2 (glutathione S-transferase omega 2)
- H6PD (hexose-6-phosphate dehydrogenase/glucose 1-dehydrogenase)
- HECTD4 (HECT domain E3 ubiquitin protein ligase 4)
- HK1 (hexokinase 1)
- HK2 (hexokinase 2)
- HK3 (hexokinase 3)
- HKDC1 (hexokinase domain containing 1)
- HSD17B14 (hydroxysteroid 17-beta dehydrogenase 14)
- IRS2 (insulin receptor substrate 2)
- KCNJ11 (potassium inwardly rectifying channel subfamily J member 11)
- KCNQ1 (potassium voltage-gated channel subfamily Q member 1)
- KHK (ketohexokinase)
- LRP5 (LDL receptor related protein 5)
- MAN2A1 (mannosidase alpha class 2A member 1)
- MAN2A2 (mannosidase alpha class 2A member 2)
- MAN2B1 (mannosidase alpha class 2B member 1)
- MAN2B2 (mannosidase alpha class 2B member 2)
- MAN2C1 (mannosidase alpha class 2C member 1)
- MDH2 (malate dehydrogenase 2)
- MPI (mannose phosphate isomerase)
- NUDT5 (nudix hydrolase 5)
- OAS1 (2'-5'-oligoadenylate synthetase 1)
- OMA1 (OMA1 zinc metallopeptidase)
- OTOG (otogelin)
- OTOGL (otogelin like)
- PC (pyruvate carboxylase)
- PCK1 (phosphoenolpyruvate carboxykinase 1)
- PCK2 (phosphoenolpyruvate carboxykinase 2, mitochondrial)
- PDK1 (pyruvate dehydrogenase kinase 1)
- PDK2 (pyruvate dehydrogenase kinase 2)
- PER2 (period circadian regulator 2)
- PFKFB1 (6-phosphofructo-2-kinase/fructose-2,6-biphosphatase 1)
- PFKFB2 (6-phosphofructo-2-kinase/fructose-2,6-biphosphatase 2)
- PFKFB3 (6-phosphofructo-2-kinase/fructose-2,6-biphosphatase 3)
- PFKFB4 (6-phosphofructo-2-kinase/fructose-2,6-biphosphatase 4)
- PFKL (phosphofructokinase, liver type)
- PFKM (phosphofructokinase, muscle)
- PFKP (phosphofructokinase, platelet)
- PGAM1 (phosphoglycerate mutase 1)
- PGAM2 (phosphoglycerate mutase 2)
- PGAM4 (phosphoglycerate mutase family member 4)
- PGK1 (phosphoglycerate kinase 1)
- PGK2 (phosphoglycerate kinase 2)
- PGM1 (phosphoglucomutase 1)
- PKLR (pyruvate kinase L/R)
- PKM (pyruvate kinase M1/2)
- PMM1 (phosphomannomutase 1)
- PMM2 (phosphomannomutase 2)
- POFUT3 (protein O-fucosyltransferase 3)
- PPARD (peroxisome proliferator activated receptor delta)
- PPARGC1A (PPARG coactivator 1 alpha)
- RBKS (ribokinase)
- RBP4 (retinol binding protein 4)
- RPIA (ribose 5-phosphate isomerase A)
- SDS (serine dehydratase)
- SLC23A1 (solute carrier family 23 member 1)
- SLC23A2 (solute carrier family 23 member 2)
- SLC25A10 (solute carrier family 25 member 10)
- SLC25A11 (solute carrier family 25 member 11)
- SLC25A13 (solute carrier family 25 member 13)
- SLC2A1 (solute carrier family 2 member 1)
- SLC2A3 (solute carrier family 2 member 3)
- SLC35A2 (solute carrier family 35 member A2)
- SLC37A4 (solute carrier family 37 member 4)
- SLC39A14 (solute carrier family 39 member 14)
- SORD (sorbitol dehydrogenase)
- TFAP2B (transcription factor AP-2 beta)
- TKFC (triokinase and FMN cyclase)
- TKTL1 (transketolase like 1)
- TPI1 (triosephosphate isomerase 1)
- USF1 (upstream transcription factor 1)
- UXS1 (UDP-glucuronate decarboxylase 1)
- XYLB (xylulokinase)

GO term: monosaccharide metabolic process
The chemical reactions and pathways involving monosaccharides, the simplest carbohydrates. They are polyhydric alcohols containing either an aldehyde or a keto group and between three to ten or more carbon atoms. They form the constitutional repeating units of oligo- and polysaccharides.
Identifier: GO:0005996
Synonyms: monosaccharide metabolism
Parent terms: is a carbohydrate metabolic process; is a small molecule metabolic process
Child terms with annotated genes: hexose metabolic process (123); pentose metabolic process (11); L-ascorbic acid metabolic process (7); monosaccharide biosynthetic process (45); monosaccharide catabolic process (54)
